Organism: Rattus norvegicus
Source: MSigDB C2, Enrichment Map gene sets
Note: members projected from human orthologs

Genes (27):
- Akt1 (AKT serine/threonine kinase 1)
- Ccnh (cyclin H)
- Cdk1 (cyclin-dependent kinase 1)
- Cdk7 (cyclin-dependent kinase 7)
- Crebbp (CREB binding lysine acetyltransferase)
- Hdac1 (histone deacetylase 1)
- Hdac3 (histone deacetylase 3)
- Mapk1 (mitogen activated protein kinase 1)
- Mapk14 (mitogen activated protein kinase 14)
- Mapk3 (mitogen activated protein kinase 3)
- Mapk8 (mitogen-activated protein kinase 8)
- Mnat1 (MNAT1 component of CDK activating kinase)
- Ncoa1 (nuclear receptor coactivator 1)
- Ncoa2 (nuclear receptor coactivator 2)
- Ncoa3 (nuclear receptor coactivator 3)
- Ncor2 (nuclear receptor co-repressor 2)
- Nrip1 (nuclear receptor interacting protein 1)
- Prkaca (protein kinase cAMP-activated catalytic subunit alpha)
- Prkca (protein kinase C, alpha)
- Prkcg (protein kinase C, gamma)
- Rara (retinoic acid receptor, alpha)
- Rarg (retinoic acid receptor, gamma)
- Rbp1 (retinol binding protein 1)
- Rxra (retinoid X receptor alpha)
- Rxrb (retinoid X receptor beta)
- Rxrg (retinoid X receptor gamma)
- Vdr (vitamin D receptor)

Pathway: PID_RETINOIC_ACID_PATHWAY
